abolished prospore membrane formation
Schizosaccharomyces pombe, PomBase single-locus phenotype annotations

A cellular process phenotype in which prospore membrane formation does not occur.

Identifier: FYPO:0001915
Synonyms: abolished ascospore-type prospore membrane assembly; abolished forespore membrane formation; prospore membrane formation abolished
Parent terms: is a abnormal prospore membrane formation

Genes whose perturbation gives this phenotype (11):
- cam1 (calmodulin): cam1-22,117 (amino_acid_mutation, Not assayed or wild type, microscopy) PMID:20833892
- mei2 (RNA-binding protein Mei2): mei2delta (deletion, microscopy) PMID:24727291
- mei3 (meiosis inducing protein Mei3;protein Mei3): mei3delta (deletion, microscopy) PMID:24727291
- mei4 (DNA-binding forkhead transcription factor, meiotic Mei4): mei4delta (deletion, microscopy) PMID:24727291
- spo13 (protein Spo13): spo13-F77A (amino_acid_mutation, Not assayed or wild type, Enzyme assay data) PMID:20130084
- spo15 (mitotic and meiotic spindle pole body protein, gamma tubulin complex linker-related Spo15): spo15delta (deletion, microscopy) PMID:24727291; spo15delta (deletion, microscopy) PMID:18550796
- spo20 (phosphatidylinositol/phosphatidylcholine transfer protein Spo20): spo20-H6 (amino_acid_mutation, Not assayed or wild type, microscopy) PMID:15569158
- spo4 (serine/threonine protein kinase (DDK family) Spo4): spo4-B4 (unknown, Not assayed or wild type, microscopy) PMID:8203159
- spo5 (meiotic RNA-binding protein 1): spo5delta (deletion, microscopy) PMID:16896214
- spo7 (ArfGEF Spo7): spo7-B213 (unknown, Not assayed or wild type, microscopy) PMID:21775631; spo7delta (deletion, microscopy) PMID:24727291; spo7delta (deletion, microscopy) PMID:21775631
- ypt3 (Rab11 family GTPase Ypt3): ypt3-ki8 (amino_acid_mutation, Not assayed or wild type, microscopy) PMID:27630265
